# Abnormal Fibula Morphology MP:0002187

Organism: Mus musculus
Source: Enrichr library MGI Mammalian Phenotype Level 4 2024
Set type: genes associated with a phenotype
Resource: http://www.informatics.jax.org/

Genes (25):
Fmn1, Hoxa13, Sik3, Zmpste24, Hoxd12, Aff3, Gdf5, Smpd3, Bmp5, Tbx4, Lrrk1, Lnpk, Pitx1, Grem1, Vdr, Fgf18, Hoxa11, Col1a1, Fbn2, Fgfr3, Ror2, Zbtb16, Foxc1, Cyp27b1, Tent5a
